# neurodevelopmental disorder with microcephaly, cataracts, and renal abnormalities

Organism: Homo sapiens
Source: Rat Genome Database disease ontology annotations
Evidence codes: IAGP association of genotype and phenotype

An autosomal recessive intellectual developmental disorder that is characterized by global developmental delay, microcephaly, cataracts, and renal abnormalities and that has material basis in homozygous mutation of the GEMIN4 gene on chromosome 17p13.

Genes annotated directly (1):
- GEMIN4 (gem nuclear organelle associated protein 4): IAGP from ClinVar; IAGP from OMIM; IAGP from ClinVar PMID:25741868; 1 more

Identifier: DOID:0081263
Synonyms: GEMIN4-RELATED CONDITION; NEDMCR; NEDMCR syndrome
Parent terms: is a autosomal recessive intellectual developmental disorder; is a microcephaly; is a kidney disease; is a cataract
